# Kearns Sayre syndrome

Organism: Homo sapiens
Source: Enrichr library Rare Diseases AutoRIF Gene Lists
Set type: genes associated with a disease
Resource: https://amp.pharm.mssm.edu/geneshot/

Genes (100):
- PI15 (peptidase inhibitor 15)
- TRPM6 (transient receptor potential cation channel subfamily M member 6)
- TOP2A (DNA topoisomerase II alpha)
- TFAM (transcription factor A, mitochondrial)
- POLE (DNA polymerase epsilon, catalytic subunit)
- CASP3 (caspase 3)
- DMD (dystrophin)
- RPE (ribulose-5-phosphate-3-epimerase)
- CLCNKB (chloride voltage-gated channel Kb)
- MECP2 (methyl-CpG binding protein 2)
- FAM111A (FAM111 trypsin like peptidase A)
- LAMA2 (laminin subunit alpha 2)
- OLIG2 (oligodendrocyte transcription factor 2)
- PALM (paralemmin)
- LRRK2 (leucine rich repeat kinase 2)
- PAPPA (pappalysin 1)
- CASR (calcium sensing receptor)
- ACADVL (acyl-CoA dehydrogenase very long chain)
- AGA (aspartylglucosaminidase)
- POLG (DNA polymerase gamma, catalytic subunit)
- CHAT (choline O-acetyltransferase)
- NUCLEOLIN (nucleolin multifunctional protein)
- TUBB3 (tubulin beta 3 class III)
- KCNQ1 (potassium voltage-gated channel subfamily Q member 1)
- CASQ1 (calsequestrin 1)
- PCBD1 (pterin-4 alpha-carbinolamine dehydratase 1)
- PGC (progastricsin)
- CKMT2 (creatine kinase, mitochondrial 2)
- ERG (ETS transcription factor ERG)
- PTN (pleiotrophin)
- APCS (amyloid P component, serum)
- HBA1 (hemoglobin subunit alpha 1)
- FAS (Fas cell surface death receptor)
- MAK (male germ cell associated kinase)
- KCNJ10 (potassium inwardly rectifying channel subfamily J member 10)
- SPG7 (SPG7 matrix AAA peptidase subunit, paraplegin)
- GCK (glucokinase)
- MT-ATP6 (mitochondrially encoded ATP synthase 6)
- PTH (parathyroid hormone)
- HNF1B (HNF1 homeobox B)
- ANG (angiogenin)
- KCNA1 (potassium voltage-gated channel subfamily A member 1)
- OPA1 (OPA1 mitochondrial dynamin like GTPase)
- FOXL2 (forkhead box L2)
- FOLR1 (folate receptor alpha)
- PTGS2 (prostaglandin-endoperoxide synthase 2)
- PINK1 (PTEN induced kinase 1)
- CD68 (CD68 molecule)
- COL4A1 (collagen type IV alpha 1 chain)
- BAX (BCL2 associated X, apoptosis regulator)
- POLK (DNA polymerase kappa)
- CA2 (carbonic anhydrase 2)
- BCR (BCR activator of RhoGEF and GTPase)
- MAG (myelin associated glycoprotein)
- GFAP (glial fibrillary acidic protein)
- UBC (ubiquitin C)
- SIRT1 (sirtuin 1)
- CLDN19 (claudin 19)
- RHO (rhodopsin)
- ECD (ecdysoneless cell cycle regulator)
- TWNK (twinkle mtDNA helicase)
- EGF (epidermal growth factor)
- HMOX1 (heme oxygenase 1)
- PRKN (parkin RBR E3 ubiquitin protein ligase)
- REN (renin)
- FBP1 (fructose-bisphosphatase 1)
- CAD (carbamoyl-phosphate synthetase 2, aspartate transcarbamylase, and dihydroorotase)
- TERT (telomerase reverse transcriptase)
- PHOX2A (paired like homeobox 2A)
- ATXN7 (ataxin 7)
- TAP2 (transporter 2, ATP binding cassette subfamily B member)
- BCL2L1 (BCL2 like 1)
- MAL (mal, T cell differentiation protein (MAL blood group))
- ABO (ABO, alpha 1-3-N-acetylgalactosaminyltransferase and alpha 1-3-galactosyltransferase)
- MPG (N-methylpurine DNA glycosylase)
- TLR2 (toll like receptor 2)
- GPI (glucose-6-phosphate isomerase)
- WRN (WRN RecQ like helicase)
- NODAL (nodal growth differentiation factor)
- PPARGC1A (PPARG coactivator 1 alpha)
- FOXC2 (forkhead box C2)
- MYC (MYC proto-oncogene, bHLH transcription factor)
- SARS2 (seryl-tRNA synthetase 2, mitochondrial)
- NOS3 (nitric oxide synthase 3)
- LARS1 (leucyl-tRNA synthetase 1)
- GAL (galanin and GMAP prepropeptide)
- ARC (activity regulated cytoskeleton associated protein)
- RRM2B (ribonucleotide reductase regulatory TP53 inducible subunit M2B)
- EGFR (epidermal growth factor receptor)
- LOX (lysyl oxidase)
- POMC (proopiomelanocortin)
- LDB3 (LIM domain binding 3)
- SLC12A3 (solute carrier family 12 member 3)
- NRF1 (nuclear respiratory factor 1)
- FUS (FUS DNA/RNA binding protein)
- KIF21A (kinesin family member 21A)
- CLDN16 (claudin 16)
- MARCO (macrophage receptor with collagenous structure)
- BSND (barttin CLCNK type accessory subunit beta)
- CFD (complement factor D)
